Pathway: pamidronate pharmacodynamics pathway
Species: Homo sapiens
Database: Rat Genome Database Pathway Ontology annotations
Description: The pathway of pamidronate-target interaction and of the biochemical or physiological responses to drug. Pamidronate is a nitrogenous bisphosphonate drug used to treat bone diseases. Genetic variations can cause differences in the response of the organism to the drug.
Identifier: PW:0002177
Parent terms: is a nitrogenous bisphosphonate pharmacodynamics pathway; is a pamidronate drug pathway
Evidence codes: EXP inferred from experiment

Genes annotated directly: EXP from SMPDB (22):
- ACAT2 (acetyl-CoA acetyltransferase 2)
- CYP51A1 (cytochrome P450 family 51 subfamily A member 1)
- DHCR24 (24-dehydrocholesterol reductase)
- EBP (EBP cholestenol delta-isomerase)
- FDFT1 (farnesyl-diphosphate farnesyltransferase 1)
- FDPS (farnesyl diphosphate synthase)
- GGPS1 (geranylgeranyl diphosphate synthase 1)
- HMGCR (3-hydroxy-3-methylglutaryl-CoA reductase)
- HMGCS1 (3-hydroxy-3-methylglutaryl-CoA synthase 1)
- HSD17B7 (hydroxysteroid 17-beta dehydrogenase 7)
- IDI1 (isopentenyl-diphosphate delta isomerase 1)
- LIPA (lipase A, lysosomal acid type)
- LSS (lanosterol synthase)
- MSMO1 (methylsterol monooxygenase 1)
- MVD (mevalonate diphosphate decarboxylase)
- MVK (mevalonate kinase)
- NSDHL (NAD(P) dependent 3-beta-hydroxysteroid dehydrogenase NSDHL)
- PMVK (phosphomevalonate kinase)
- SC5D (sterol-C5-desaturase)
- SOAT1 (sterol O-acyltransferase 1)
- SQLE (squalene epoxidase)
- TM7SF2 (transmembrane 7 superfamily member 2)
